# FOXO4 (forkhead box O4)

Organism: Homo sapiens
Source: ChEA3 tissue library, lymphatic
Content: genes co-expressed with the factor in samples of this tissue

Co-expressed genes (300):
STAG3L1, GALNT12, ZBTB22, STK40, ANKRD34A, AC006014.8, MYLIP, HDAC5, GNL1, AGO4, PLEKHA3P1, EID2, PGR, SAP30L, ZDHHC18, FLOT2, MCEMP1, ATG2A, XXBAC-BPG541D20.6, G6PC2, XXBAC-BCX360G3.2, XXBAC-BPG554J19.2, RP11-488C13.1, RNF10, MXRA5Y,
WIZP1, DSTYK, RP11-438L7.3, MTND5P24, SYS1-DBNDD2, AC005488.11, KRT8P48, RP11-39C10.1, RP11-177C12.1, HNRNPA3P4, RP4-778K6.1, CERK, KREMEN1, RASL11A, NPM1P33, DORIP1, RP11-290L1.4, LIPN, RAB1C, NUS1P1, AC007229.3, MTCO1P2, RPL7P32, CDSN, PGPEP1L,
TAGLN2P1, RSPH4A, TCEA1P4, SMIM1, GAS2, AC125232.1, GALNT17, RPL23AP7, ATP8A2P2, MSS51, PHF2, HOXD4, ERVFRD-3, RAB6B, CH17-64J14.4, KHNYN, PLPPR3, DIXDC1, LLNLF-173C4.1, EPM2A, RP11-104G3.7, TESMIN, ASPDH, AGBL3, GPR141,
FOXF2, CCDC74BP1, HRH4, VN1R2, RPL5P4, FAM8A1, AC069368.3, REM2, DGKQ, WNT11, ZBTB4, IFITM10, ZNF658B, IQSEC2, SEMA5B, SLC16A12, SYN3, EGFLAM, MRPL37P1, ZBTB7A, GRK2, ZFP36L2, RLIMP2, SOS2, NIFKP4,
CYP4F22, RASGRP4, ADGRE4P, GAS7, RP11-326A19.5, PKD1P5, CPOX, TREM1, ZXDC, URAHP, LLNLF-173C4.2, AKAP8L, CAMKK1, KLHL36, MLLT6, OR5AK4P, ZNF862, RYBP, IFFO2, ERO1B, PRTN3, IGLV1-36, COL4A6, ACOT1, TPMTP1,
EZH1, FAM78A, CTD-2207L17.1, SLC49A4, ADD1, ULK2, TBC1D15, NFAM1, MCL1, TPRG1L, KLF13, CAPN7, ERF, DCAF8, KLHL2P1, IRS2, C1orf52, RNASEL, LPGAT1, ASB1, DYNLL2, ABC13-47656900H15.1, DNAJC5, TMEM8B, SYNGAP1,
LRRC70, CDH23, SIPA1L2, MAPK14, WDR82, TRIM65, DOK7, KLF16, CAMK1D, TMEM64, PIK3IP1, HDAC4, LITAF, MINK1, TMEM91, PPP1R14D, DNAJC25, MAPK7, RP11-514O12.4, IL6R, LMTK2, ZNF197, ZNF853, IMPDH1, P4HTM,
MBD6, ASXL1, C1DP1, MIEF2, KXD1, ARRB2, TMEM169, ABCB10, RP11-175P13.3, KIAA0930, NPAS3, PIGHP1, BBS1, TP53I11, THRA, HSD17B1, TLE2, XXYLT1, RAB3D, MAP3K2, RRAGB, BBS10, FAM131B, PGPEP1, FOSL2,
RSAD1, ING1, LAG3, HCG4, ABTB1, ARHGEF18, MAFG, FOXK1, GTF2IRD2B, USF2, SLC35E2B, INSYN2A, AP5B1, MRPL45, TRBV10-1, DDHD2, RNF216, SAC3D1, COL9A1, TBKBP1, PIK3R1, NFKBIZ, TP53I3, SAV1, STAT5B,
ZNF699, PWWP2A, CROCCP1, IGIP, SEMA4D, ABCC1, NAMPTP1, INAFM1, CBX7, LRFN3, SIX3, CTD-2006C1.13, LIME1, C19orf38, ABHD17A, MIDN, PBXIP1, RTP5, SH3GLB2, RP11-34P13.15, SLC36A1, CCNJ, TMEM213, TRAV3, MIB2,
CERT1, ARHGEF4, JUNB, HRH2, RP11-779O18.2, GPR153, TSPYL2, PPOX, TYW1B, CCDC9, PPP2R5A, WDR37, CYP2R1, MAGEE1, PFKFB3, SLC36A4, ZNF821, S1PR5, REEP1, MSL2, TMEM170B, KIAA0513, RP11-124L9.6, TBX21, TRAV6,
ZNF716, RAB31, ARHGAP26, DIPK1A, ADPRM, NAP1L3, TRBV6-3, ASTL, PGM5P4, METRNL, PDZD4, SORT1, AURKC, BRD2, SNX1, HSBP1L1, CEBPD, GABPB1, ULK1, TSC22D3, TMX4, PICK1, RASIP1, GPRASP1, LRP10
